Gene group: Aconitases (ACO)
Species: Drosophila melanogaster
Database: FlyBase gene groups
Identifier: FBgg0000888
Parent terms: subgroup of Hydro-lyases (HLYA)

Members (4):
- mAcon2 (Mitochondrial aconitase 2)
- mAcon1 (Mitochondrial aconitase 1)
- Irp-1B (Iron regulatory protein 1B)
- Irp-1A (Iron regulatory protein 1A)
